Gene list: Arterial calcification of infancy
Species: Homo sapiens
Database: Enrichr library Rare Diseases AutoRIF Gene Lists
Set type: genes associated with a disease
Resource: https://amp.pharm.mssm.edu/geneshot/

Genes (31):
TTK, FGF23, SLC20A2, S100A11, CD84, CD36, SLC34A1, ABR, ENPP1, GPI, ALPL, MGP, EBP, SLC34A3, SP140, EFS, MX2, ABCC6, NT5E, GLA, DMP1, SPP1, ALPI, SRI, SCD,
RUNX2, DCC, PHEX, ACE, ENTPD5, DDIT3
